Organism: Danio rerio
Source: Gene Ontology annotations
Aspect: molecular function
Evidence codes: IEA electronic annotation

Genes annotated directly (1):
- rngtt (RNA guanylyltransferase and 5'-phosphatase): enables, IEA

GO term: mRNA 5'-triphosphate monophosphatase activity
A 5'-end triphospho-[mRNA] + H2O = a 5'-end diphospho-[mRNA] + H+ + phosphate.
Identifier: GO:0140818
Synonyms: mRNA 5'-phosphatase activity
Parent terms: is a polynucleotide 5'-phosphatase activity; is a pyrophosphatase activity; is a catalytic activity, acting on RNA
